Adenocarcinoma of large intestine
Homo sapiens, Enrichr library DisGeNET

Set type: genes associated with a disease
Resource: https://www.disgenet.org

Genes (296):
ABCB1, ABCC1, ABCC2, AKT1, AKT2, ALK, ANP32B, ANXA5, APC, ARAF, ATM, ATP7A, ATP7B, AURKA, AXIN1, AXIN2, B4GALT5, B9D2, BAX, BICC1, BRAF, BRD8, C1orf21, CABLES2, CAHM,
CAMK2B, CAMKK2, CAMKV, CASC8, CASP3, CAST, CCL20, CCND1, CCND2, CCND2-AS1, CD44, CDC42, CDC42BPB, CDH1, CDK12, CDK8, CDKN1A, CDX2, CEACAM5, CKAP4, CLDN3, COL11A1, COLCA1, CREBBP, CRHR2,
CTNNB1, CUX1, CXCL8, CYP1A1, CYP3A4, CYSLTR1, DAPK3, DCC, DCLK3, DDC, DDT, DDX53, DDX6, DIXDC1, DLC1, DLD, DLEC1, DSC1, DSC2, DSC3, E2F1, EEF2K, EGF, EGFR, EP300,
EPCAM, EPHA7, EPHB2, ERBB2, ERBB3, ERBB4, ESR2, ETS1, F2R, FABP6, FADS1, FADS2, FAM3B, FBXW7, FEN1, FGFR3, FHIT, FKBP5, FLCN, FLNA, FN1, FOXF1, FSCN1, GAEC1, GAST,
GDE1, GNAS, GOLGA5, GPC3, GREM1, GRK2, GSTM1, GSTT1, GUCA2A, HMOX1, HNRNPK, HRAS, HSPA12A, IDH1, IFIT2, IGFBP7, IKZF1, IMP3, INSR, ITGB1, KIT, KLHL1, KLK4, KLK6, KRAS,
KRT20, LAMA5, LAMC1, LDLR, LIMA1, LIN28A, LINC01475, LINC02264, MACC1, MAK16, MAP2K1, MAP2K4, MAP2K7, MAP3K15, MAPK9, MARK4, MATK, MCC, MDM2, MDM4, MET, MGMT, MIR1288, MIR182, MIR191,
MIR223, MIR224, MIR34A, MIR422A, MIR498, MIR96, MLH1, MLH3, MMP1, MMP7, MSH2, MSH3, MSH6, MT-CO2, MUC2, MUTYH, MXI1, MYC, MYNN, MYRF, NAT1, NAT2, NEK11, NEK4, NEU1,
NEURL1, NME1, NONO, NOS2, NR1H4, NR2F2, NRAS, NRK, NTRK1, NXN, PAEP, PAK1, PAK3, PAK5, PARP6, PCDH17, PCNA, PDGFRL, PDHX, PDX1, PHKG1, PIK3CA, PIK3CG, PIK3R1, PIM1,
PITX1-AS1, PKHD1, PKN1, PLAAT4, PMS1, PMS2, PNO1, POLD3, POLE, POU2AF2, POU2AF3, PRKCA, PRKCB, PRKCH, PRKCQ, PRKCZ, PRKDC, PRKG2, PRL, PROM1, PTBP1, PTEN, PTGS2, PTK7, RAD21,
RASSF1, RBMS3, REG1A, RET, RETREG1, RHPN2, RIPK1, RNF43, ROR1, ROR2, ROS1, RPE65, RPS6KA2, RREB1, RTKN2, RTN4R, RUNX2, S100A4, S100A6, SH3GLB1, SIRT1, SLC12A9, SLC22A3, SLC2A1, SMAD2,
SMAD4, SMAD7, SMOX, SNAI1, SPIN3, SPINT1, SRRM2, SRSF11, SST, STAT5A, STAT5B, STING1, STK40, SYCE1L, TAF1, TBC1D9, TBCK, TBK1, TBL1XR1, TBX3, TCF7L2, TGFA, TGFB1, TIMP1, TINAGL1,
TMEM91, TMSB4X, TNF, TNFSF13, TNNI3K, TP53, TP63, TRRAP, TSPAN1, TTN, TYK2, TYMS, UBR5, UPP1, USH1C, UVRAG, VEGFA, VTN, WT1, ZMIZ1-AS1, ZNRF3
